Disease: Fanconi anemia complementation group F
Species: Mus musculus
Database: Alliance of Genome Resources disease annotations
Description: A Fanconi anemia that has material basis in homozygous or compound heterozygous mutation in the FANCF gene on chromosome 11p15.
Identifier: DOID:0111088
Synonyms: FANCF; FANCF-RELATED DISORDERS
Parent terms: is a monogenic disease; is a Fanconi anemia
Evidence codes: IEA electronic annotation

Associated genes (1):
- Fancf (Fanconi anemia, complementation group F): implicated via orthology, IEA based on FANCF (Hsa)
